# cell differentiation involved in pronephros development

Organism: Danio rerio
Source: FishEnrichr library Phenotype GeneRIF Predicted zscore
Set type: genes predicted for the term from their co-expression with genes already linked to it

Genes (96):
- adgra2 (adhesion G protein-coupled receptor A2)
- amotl2a (angiomotin like 2a)
- angptl2b (angiopoietin like 2b)
- aqp3a (aquaporin 3a)
- ar (androgen receptor)
- bag3 (BAG cochaperone 3)
- boc (BOC cell adhesion associated, oncogene regulated)
- cav1 (caveolin 1)
- cavin1b (caveolae associated protein 1b)
- cd2ap (CD2 associated protein)
- cdh2 (cadherin 2, type 1, N-cadherin (neuronal))
- cdon (cell adhesion associated, oncogene regulated)
- cemip2 (cell migration inducing hyaluronidase 2)
- cldnb (claudin b)
- col12a1b (collagen, type XII, alpha 1b)
- col18a1a (collagen type XVIII alpha 1 chain a)
- col1a1b (collagen, type I, alpha 1b)
- creb3l2 (cAMP responsive element binding protein 3 like 2)
- crispld2 (cysteine rich secretory protein LCCL domain containing 2)
- cxcl18b (chemokine (C-X-C motif) ligand 18b)
- dlx3b (distal-less homeobox 3b)
- dock1 (dedicator of cytokinesis 1)
- dusp6 (dual specificity phosphatase 6)
- dzip1 (DAZ interacting zinc finger protein 1)
- egfra (epidermal growth factor receptor a (erythroblastic leukemia viral (v-erb-b) oncogene homolog, avian))
- enpp2 (ectonucleotide pyrophosphatase/phosphodiesterase 2)
- ephb4a (eph receptor B4a)
- ephb4b (eph receptor B4b)
- erbb2 (erb-b2 receptor tyrosine kinase 2)
- erbb3a (erb-b2 receptor tyrosine kinase 3a)
- fbn3 (fibrillin 3)
- fn1a (fibronectin 1a)
- foxc1b (forkhead box C1b)
- frem1b (Fras1 related extracellular matrix 1b)
- gas6 (growth arrest specific 6)
- gli2a (GLI family zinc finger 2a)
- gli2b (GLI family zinc finger 2b)
- gna12a (G protein subunit alpha 12a)
- gnrh2 (gonadotropin releasing hormone 2)
- grhl1 (grainyhead like transcription factor 1)
- hapln1a (hyaluronan and proteoglycan link protein 1a)
- hey1 (hes related family bHLH transcription factor with YRPW motif 1)
- il6st (interleukin 6 cytokine family signal transduce)
- ism1 (isthmin 1)
- itga6b (integrin subunit alpha 6b)
- itgav (integrin subunit alpha V)
- itgb1a (integrin subunit beta 1a)
- itgb3a (integrin subunit beta 3a)
- jdp2b (Jun dimerization protein 2b)
- jupa (junction plakoglobin a)
- kank2 (KN motif and ankyrin repeat domains 2)
- kdm6ba (lysine demethylase 6Ba)
- klf4 (KLF transcription factor 4)
- kremen1 (kringle containing transmembrane protein 1)
- krt8 (keratin 8)
- lama5 (laminin subunit alpha 5)
- lamb1a (laminin subunit beta 1a)
- lrp5 (low density lipoprotein receptor-related protein 5)
- ltbp3 (latent transforming growth factor beta binding protein 3)
- lum (lumican)
- mmp14a (matrix metallopeptidase 14a (membrane-inserted))
- mmp14b (matrix metallopeptidase 14b (membrane-inserted))
- mmp15b (matrix metallopeptidase 15b)
- mmp2 (matrix metallopeptidase 2)
- mvp (major vault protein)
- myo1ea (myosin IEa)
- myo5b (myosin VB)
- net1 (neuroepithelial cell transforming 1)
- notch2 (notch receptor 2)
- notch3 (notch receptor 3)
- nrarpa (NOTCH regulated ankyrin repeat protein a)
- ntn2 (netrin 2)
- pard6gb (par-6 family cell polarity regulator gamma b)
- pdgfrb (platelet-derived growth factor receptor, beta polypeptide)
- piezo1 (piezo type mechanosensitive ion channel component 1 (Er blood group))
- pkp2 (plakophilin 2)
- plxnb2a.1 (plexin b2a, tandem duplicate 1)
- prdm5 (PR domain containing 5)
- rock2a (rho-associated, coiled-coil containing protein kinase 2a)
- scrib (scribble planar cell polarity protein)
- spint1a (serine peptidase inhibitor, Kunitz type 1 a)
- spry4 (sprouty homolog 4 (Drosophila))
- stat3 (signal transducer and activator of transcription 3 (acute-phase response factor))
- stat6 (signal transducer and activator of transcription 6, interleukin-4 induced)
- sulf1 (sulfatase 1)
- svep1 (sushi, von Willebrand factor type A, EGF and pentraxin domain containing 1)
- tfap2c (transcription factor AP-2 gamma (activating enhancer binding protein 2 gamma))
- tgfb1a (transforming growth factor, beta 1a)
- tgfb3 (transforming growth factor, beta 3)
- tp63 (tumor protein p63)
- vclb (vinculin b)
- vegfaa (vascular endothelial growth factor Aa)
- wls (Wnt ligand secretion mediator)
- wnt5b (wingless-type MMTV integration site family, member 5b)
- wwtr1 (WW domain containing transcription regulator 1)
- yap1 (Yes1 associated transcriptional regulator)
